microRNA set: SRCIN1
Species: Homo sapiens
Database: miEAA, NPInter mature

microRNAs (1):
hsa-miR-642a-5p
